# Highly expressed in Mesenchymal stem cell derived bone marrow

Organism: Mus musculus
Source: miEAA, Cellular miRNAome Highly expressed mature

microRNAs (11):
mmu-miR-100-5p, mmu-miR-222-3p, mmu-miR-21a-5p, mmu-miR-92a-3p, mmu-let-7i-5p, mmu-miR-181a-5p, mmu-miR-143-3p, mmu-let-7c-5p, mmu-miR-22-3p, mmu-let-7f-5p, mmu-miR-30a-5p
